negative regulation of nucleic acid-templated transcription (GO:1903507)
Caenorhabditis elegans, WormEnrichr library GO Biological Process 2018

Set type: genes annotated to a Gene Ontology biological process

Genes (32):
flh-1, ceh-88, Y56A3A.28, jmjd-2, egl-13, dpff-1, ceh-34, sop-2, che-1, csn-2, ztf-3, lin-53, sor-3, zfp-3, ldb-1, unc-37, jmjc-1, unc-39, prmt-5, ceh-32, mys-2, mys-4, mys-1, pop-1, flh-3,
zfp-2, flh-2, nfyc-1, phf-10, lsy-12, ceh-33, T26A8.4
